Gene set: Fetal Development-L1-Astrocytes
Species: Homo sapiens
Database: Enrichr library Azimuth 2023
Set type: marker genes of a cell type
Resource: https://azimuth.hubmapconsortium.org/

Genes (9):
ADGRB3, CTNND2, GPM6A, GRID2, LSAMP, PTN, PTPRZ1, QKI, SLC1A3
